Organism: Homo sapiens
Source: miEAA, GO Annotations indirect mature

microRNAs (83):
- hsa-let-7a-5p
- hsa-let-7b-5p
- hsa-let-7c-5p
- hsa-let-7d-5p
- hsa-let-7e-5p
- hsa-let-7f-5p
- hsa-let-7g-5p
- hsa-let-7i-5p
- hsa-miR-100-3p
- hsa-miR-10a-5p
- hsa-miR-122b-5p
- hsa-miR-1267
- hsa-miR-1277-5p
- hsa-miR-129-1-3p
- hsa-miR-129-2-3p
- hsa-miR-1301-3p
- hsa-miR-142-3p
- hsa-miR-15a-5p
- hsa-miR-15b-5p
- hsa-miR-16-5p
- hsa-miR-17-5p
- hsa-miR-186-5p
- hsa-miR-190a-3p
- hsa-miR-193b-3p
- hsa-miR-195-5p
- hsa-miR-19a-3p
- hsa-miR-19b-3p
- hsa-miR-297
- hsa-miR-30c-5p
- hsa-miR-3177-5p
- hsa-miR-3185
- hsa-miR-320a-3p
- hsa-miR-320b
- hsa-miR-320c
- hsa-miR-320d
- hsa-miR-335-5p
- hsa-miR-3613-3p
- hsa-miR-367-5p
- hsa-miR-3924
- hsa-miR-3927-3p
- hsa-miR-424-5p
- hsa-miR-4255
- hsa-miR-4257
- hsa-miR-4429
- hsa-miR-4432
- hsa-miR-4458
- hsa-miR-4500
- hsa-miR-4524a-5p
- hsa-miR-4524b-5p
- hsa-miR-4650-3p
- hsa-miR-4670-3p
- hsa-miR-4687-5p
- hsa-miR-4777-3p
- hsa-miR-4789-3p
- hsa-miR-493-5p
- hsa-miR-494-3p
- hsa-miR-497-5p
- hsa-miR-499a-3p
- hsa-miR-499a-5p
- hsa-miR-499b-3p
- hsa-miR-5011-5p
- hsa-miR-503-5p
- hsa-miR-505-3p
- hsa-miR-510-3p
- hsa-miR-511-3p
- hsa-miR-5197-3p
- hsa-miR-545-3p
- hsa-miR-548p
- hsa-miR-5580-3p
- hsa-miR-567
- hsa-miR-605-5p
- hsa-miR-615-3p
- hsa-miR-646
- hsa-miR-6779-3p
- hsa-miR-6831-5p
- hsa-miR-6838-5p
- hsa-miR-6847-5p
- hsa-miR-6867-5p
- hsa-miR-766-3p
- hsa-miR-8087
- hsa-miR-9-3p
- hsa-miR-96-3p
- hsa-miR-98-5p

microRNA set: aspartate family amino acid metabolic process (GO:0009066)
